ZIC5 (Homo sapiens): relations recorded in MSigDB transcription factor motif sets

ZIC5 has its expression controlled by DBP; FOXA1; FOXC1; FOXF2; FOXJ1; FOXO4; HOXA9; IRF8; KLF12; LEF1; MEF2A; MEIS1; NF1; PAX4; POU1F1.